# Infarction, Middle Cerebral Artery

Organism: Homo sapiens
Source: DisGeNET, curated associations
Class: Disease or Syndrome

Associated genes (34):
- C3 (complement C3): score 0.50; CTD; 1 papers
- IL1B (interleukin 1 beta): score 0.50; CTD; 1 papers
- IL6 (interleukin 6): score 0.50; CTD; 3 papers
- MMP9 (matrix metallopeptidase 9): score 0.50; CTD; 1 papers
- PLAT (plasminogen activator, tissue type): score 0.50; CTD; 4 papers
- ADORA1 (adenosine A1 receptor): score 0.30; CTD; 1 papers
- ALOX5 (arachidonate 5-lipoxygenase): score 0.30; CTD; 1 papers
- ATF3 (activating transcription factor 3): score 0.30; CTD; 1 papers
- SERPINH1 (serpin family H member 1): score 0.30; CTD; 1 papers
- EDN1 (endothelin 1): score 0.30; CTD; 1 papers
- FOS (Fos proto-oncogene, AP-1 transcription factor subunit): score 0.30; CTD; 1 papers
- GABRA6 (gamma-aminobutyric acid type A receptor subunit alpha6): score 0.30; CTD; 1 papers
- CXCL2 (C-X-C motif chemokine ligand 2): score 0.30; CTD; 1 papers
- HSPD1 (heat shock protein family D (Hsp60) member 1): score 0.30; CTD; 1 papers
- ICAM1 (intercellular adhesion molecule 1): score 0.30; CTD; 1 papers
- IGF1 (insulin like growth factor 1): score 0.30; CTD; 1 papers
- IL6ST (interleukin 6 cytokine family signal transducer): score 0.30; CTD; 1 papers
- CXCR2 (C-X-C motif chemokine receptor 2): score 0.30; CTD; 1 papers
- IL11 (interleukin 11): score 0.30; CTD; 1 papers
- JUNB (JunB proto-oncogene, AP-1 transcription factor subunit): score 0.30; CTD; 1 papers
- NGF (nerve growth factor): score 0.30; CTD; 1 papers
- PLAU (plasminogen activator, urokinase): score 0.30; CTD; 3 papers
- PLD1 (phospholipase D1): score 0.30; CTD; 1 papers
- S100A5 (S100 calcium binding protein A5): score 0.30; CTD; 1 papers
- CCL2 (C-C motif chemokine ligand 2): score 0.30; CTD; 3 papers
- CCL7 (C-C motif chemokine ligand 7): score 0.30; CTD; 1 papers
- SOD2 (superoxide dismutase 2): score 0.30; CTD; 1 papers
- STAT3 (signal transducer and activator of transcription 3): score 0.30; CTD; 1 papers
- TNFAIP6 (TNF alpha induced protein 6): score 0.30; CTD; 1 papers
- XDH (xanthine dehydrogenase): score 0.30; CTD; 1 papers
- FGF21 (fibroblast growth factor 21): score 0.30; CTD; 1 papers
- IL22 (interleukin 22): score 0.30; CTD; 1 papers
- SMOX (spermine oxidase): score 0.30; CTD; 1 papers
- SPHK2 (sphingosine kinase 2): score 0.30; CTD; 1 papers

UMLS: C0740392
